# ATR-ATRIP complex

Organism: Saccharomyces cerevisiae S288C
Source: Gene Ontology annotations
Aspect: cellular component
Evidence codes: IPI physical interaction

A protein complex that contains the protein kinase ATR and ATR-interacting protein (ATRIP) and binds single-stranded DNA; ssDNA binding affinity is increased in the presence of replication protein A.

Genes annotated directly (2):
- LCD1 (Lcd1p): part of, IPI PMID:29191911
- MEC1 (protein kinase MEC1): part of, IPI PMID:29191911

Identifier: GO:0070310
Parent terms: is a nuclear protein-containing complex
